Organism: Homo sapiens
Source: KEA3, GTEx.coexp library
Content: genes co-expressed with the kinase across GTEx samples

Co-expressed genes (300):
PTPRD-DT, REPS2, LRRC4C, LINC01122, STK32C, TPPP, CASKIN1, FAM163B, OMG, DPP10, DMTN, RNF208, ADAP1, FXYD7, CYRIB, LINGO3, CCK, ATP6V1B2, IQSEC1, RELL2, SLC68A1, LINC02217, SORL1, TSPOAP1, ABR,
MIAT, CIDECP1, KCNJ4, CIT, SMIM45, SEMA6B, SNN, CALM3, CELF5, CTNNA2, CACNG8, KIF3C, WBP2, LRRTM1, PAK1, ATP6V0B, SLC1A2, PRKCG, PITPNM1, GNG3, MAPK3, CYRIA, PLPPR3, GRM7, CSMD1,
DCX, RAB3A, SULT4A1, PANX2, OTUD5, NETO1, JPH3, ELMO1, GNB1, WNT7A, MGAT5B, PRKAR1B, CDKN2D, KCNAB2, SNTG1, PSD, CDH8, FRMPD4, ADGRB1, PLPPR2, TFPT, GRIA2, DLG4, FCHO1, MYPOP,
COL26A1, SCN3B, MAPK1, ATCAY, KIAA0319, FIG4, DACH2, SNX32, RIMS4, SIPA1L1, LRRC7, C2CD2L, OPRL1, LYSMD2, BRINP2, PLPPR4, DLGAP3, KCNH3, GRIN2B, KLHL2, NRGN, RIMS3, GRIA3, SGTB, PRR7,
CAMK1G, SPATA2L, RNF175, ANKS1B, CRACDL, PRRT3, PPP3R1, WNT10B, LMTK3, CAMKV, BTBD9, NTNG2, CNIH3, AK5, RPH3A, ZMAT4, PHACTR1, KLF16, ZNF890P, C11orf87, ARF3, CNTNAP2, PDZD4, AIRN, PNMA8B,
ITPK1, KIRREL3, CCM2, ZNF365, RASGEF1A, RAB6B, BAIAP2-DT, DLGAP2, ABHD8, ASPNAT, CDH9, PPP2R2C, PRMT8, BEX5, SYT5, CYFIP2, ITPKA, PIANP, STMN3, B3GAT1, LIN28B-AS1, TRPM2, RTN3, NLK, SIRPA,
GRIN1, ARNT2, KCNV1, ADGRA1, SEPTIN5, JPH4, LRRC4, PPP2R2B, RAB4B, ATP13A2, RAB39B, FOXG1, PHF24, DLG2, CYP46A1, NCS1, ANKRD13D, OLFM1, NLGN3, CDK5, HSD11B1L, CTNND2, SYN2, PCDH8, LRRC4B,
CAMK2N1, JAKMIP1, KCTD16, MAP2, KIF5A, ENTREP2, NRG3, LRRTM4, FSD1, MIR124-2HG, ATP2B1-AS1, VSTM2A, AJAP1, FAIM2, PPFIA2, DNAJC5, MMP17, IDS, LASP1NB, CHN1, PTPRT, KBTBD11, FAM81A, ICAM5, CABP1,
TAFA2, BRINP1, CHRNB2, FBXO41, KCNF1, PTPRN2, TMEM121B, GABRB3, MAP3K10, PPP1R16B, PREX1, BORCS8, PLPPR5, CELF2-DT, CACNA1E, KIF21B, RUNDC3A, LRFN1, SHISA7, SNPH, AKAP5, KCNK4, NGEF, NAGPA, RAB11FIP4,
TESPA1, TAGLN3, SPRYD3, CDIP1, NRSN1, VPS9D1, ORAI2, BASP1, MAP1A, SYN1, CA11, LRFN2, ACTR3B, ATP6V1C1, PRKCB, ADGRB2, ASTN1, MATK, TMEM271, BID, CDK5R2, ANKRD24, AMPD2, DGKZ, ELFN2,
KCNN1, ENC1, KCNQ3, KIF1A, CHST11, CDK5R1, GPR27, C2orf80, TPRG1L, LINGO1, SNAI3-AS1, NECAB1, BRSK1, EFNB3, CAMK2A, LRTM2, CACNG3, DTNBP1, NECAB2, GPR45, SVOP, ATP6V0C, SLC24A4, CARMIL2, DENND1A,
SH2D5, ARHGEF9, FBXL16, NSF, HCN2, SLC2A6, CHST1, PPP1R9B, GSK3A, ATXN7L3, CAMK1D, NELL2, WNT1, PACSIN1, PNMA3, DPF1, CREG2, AGBL4, TMEM132D, CAMKK1, HAR1B, EPHX4, CHRM1, FKBP1B, VSTM2A-OT1

Kinase: MAST3 (microtubule associated serine/threonine kinase 3)
